ZNF438 (zinc finger protein 438)
Homo sapiens, ChEA3 tissue library, circulatory

Content: genes co-expressed with the factor in samples of this tissue

Co-expressed genes (300):
GRIK4, FERMT3, MERTK, ADGRG1, GOLGA8H, SH2D3C, BCAN, EGFL7, CYP1A1, IFI27, CASP7, IL4I1, PALM2AKAP2, RP11-33O4.2, WDFY4, IL15RA, ROBO4, TXNRD2, ZCCHC2, ESAM, BCL6B, PARP12, SEC14L1, SOX7, SPAAR,
HCLS1, TMEM140, CDH5, ACIN1, PEAR1, OAS1, AC255361.1, EPHA2, CD274, GOLGA8K, USP18, HMGA1, COL27A1, ZMYND8, HGFAC, GDF15, GRAP, TRIM21, RASIP1, GPSM3, ZFP92, PLAAT1, MCAM, IFI16, IFIH1,
HOXB6, PLCH2, NR3C2, PYY2, SHFL, GPR143, PRDM10, STYK1, PARP10, NPBWR1, ACR, TECTA, ARSL, DTX3L, ICAM2, FAM24B, ZCCHC18, SEMA6B, APLN, ENG, LRRC71, ARHGEF15, SPTBN5, OAS2, DIPK2B,
GABRR2, TRIM25, HOXA1, PRKD2, OAS3, MFNG, ARHGAP24, SHISA5, RIGI, CACNA2D4, CD207, GIT1, TRAV13-2, AOC2, VSIG2, RP11-793I11.1, UNC5CL, IRF7, HERC6, ISG15, CLEC9A, DDX60L, ZBTB40, LYL1, RP11-322E11.6,
GNAT1, ATXN1L, TDRD7, HOXD1, ABCB11, SLC5A4, RAPGEFL1, TRIM14, KDR, EPS8L1, PARP9, TDRD10, BCAR1, PLXNA2, LRSAM1, N4BP3, PRR29, ABI3, DDX60, CRYBB2, PXN, HELZ2, ALX1, S1PR1, MLKL,
MGLL, PDGFB, DENND4B, NOP14, IFI6, MX1, KRTAP5-2, TMEM217, PGBD1, NLGN3, PML, SAP30BP, TRPM1, HOXB4, C1orf35, ETV7, FBXO39, EPSTI1, SLC43A3, DCLRE1CP1, RPAP1, SIN3B, NOTCH4, SP140L, HPCAL1,
BATF2, ADAM15, STAB1, DHX58, CUZD1, THEMIS2, IFIT3, SLC4A11, PLSCR1, ZBTB49, RIPOR1, RASA3, INO80, CTD-2521M24.13, CHKB-CPT1B, CMPK2, TBKBP1, IFIT1, LRCH4, ACSM4, CTC-487M23.8, EHD4, RSAD2, GRAPL, SRMS,
SCARF1, ARHGAP27, RP11-456N14.6, IFI44, CLASRP, GDPD3, PKN1, VWA3A, PTBP1, RPH3AL, HOXA4, NHLH1, ULK4P3, UVRAG, SLC5A11, REPIN1, HOXB8, MSN, CARD8, HID1, NOTCH1, CCDC188, RP11-1277A3.2, SMTNL1, HOXB7,
LATS2, CARD10, MX2, ZNF618, CDC42EP1, MC5R, PRKCE, CHRFAM7A, HOXB3, SLC44A4, RELA, SNAPC1, IL33R, RP4-641G12.3, AVPR2, TAP2, CEL, HHEX, SPACDR, LGALS9, SP110, FUT7, QRICH2, USP36, RTP4,
TEKT1, CHRNA10, OVGP1, ARHGAP29, SLC29A1, HSD17B3, CACNG6, FAM171A1, RPS20P23, SLC12A7, SH2D4B, NOL4L, CRAMP1, SLC8A2, CEACAM20, GPR4, TRBJ2-7, OASL, DENND3, ANKRD33, CCDC154, SLC35G2, HSD3B2, GPATCH1, UBE2L6,
IFNA20P, NLRP2, OR7E115P, TSPAN14, TAP1, ANO7L1, CD163L1, STX1A, CLMB, ZNF385A, PGF, BEND7, TMEM255B, MSANTD2, SERPINE1, NEURL3, MIA-RAB4B, DOCK6, EPHA8, ISL1, ESM1, SAMD9L, TNFRSF10A, ZRSR2P1, PITPNM2,
RAD23BP3, RP11-864I4.1, RAPGEF1, ARL14, NXF5, SH3RF3, LYAR, SAFB2, FAM193A, IFNB1, LSG1, FBRS, FAM107B, C11orf91, ZNF205, SULF2, IFITM1, SDCBP2, PPAN-P2RY11, CD99P1, SEMA3F, RBBP6, CLDN7, CARD11, LRRC3
